myotonia congenita
Danio rerio, Alliance of Genome Resources disease annotations

A muscle tissue disease that is characterized by slow muscle relaxation associated with hyperexcitation of the muscle fibres.

Identifier: DOID:2106
Synonyms: Batten Turner congenital myopathy; Congenital Myotonia; Generalized Myotonia; Generalized Myotonias; myotonia levior; Thomsen and Becker disease
Parent terms: is a physical disorder; is a congenital myopathy; is a myotonic disease; is a Nervous System Heredodegenerative Disorders
Child terms with annotated genes: Becker disease (2); Thomsen disease (2)
Evidence codes: IEA electronic annotation

Associated genes (18):
- clcn1a (chloride voltage-gated channel 1a): implicated via orthology, IEA based on CLCN1 (Hsa), Clcn1 (Mmu)
- clcn1b (chloride voltage-gated channel 1b): implicated via orthology, IEA based on CLCN1 (Hsa), Clcn1 (Mmu)
- msto1 (misato mitochondrial distribution and morphology regulator 1): implicated via orthology, IEA based on mst (Dme)
- myh6 (myosin, heavy chain 6, cardiac muscle, alpha): implicated via orthology, IEA based on Mhc (Dme)
- myh7 (myosin heavy chain 7): implicated via orthology, IEA based on Mhc (Dme)
- myh7l (myosin heavy chain 7-like): implicated via orthology, IEA based on Mhc (Dme)
- myhb (myosin, heavy chain b): implicated via orthology, IEA based on Mhc (Dme)
- myhc4 (myosin heavy chain 4): implicated via orthology, IEA based on Mhc (Dme)
- myhz1.1 (myosin, heavy polypeptide 1.1, skeletal muscle): implicated via orthology, IEA based on Mhc (Dme)
- myhz1.1l (myosin, heavy polypeptide 1.1, like): implicated via orthology, IEA based on Mhc (Dme)
- myhz1.2 (myosin, heavy polypeptide 1.2, skeletal muscle): implicated via orthology, IEA based on Mhc (Dme)
- myhz1.3 (myosin, heavy polypeptide 1.3, skeletal muscle): implicated via orthology, IEA based on Mhc (Dme)
- myhz2 (myosin, heavy polypeptide 2, fast muscle specific): implicated via orthology, IEA based on Mhc (Dme)
- scn4aa (sodium channel, voltage-gated, type IV, alpha, a): implicated via orthology, IEA based on SCN4A (Hsa)
- scn4ab (sodium channel, voltage-gated, type IV, alpha, b): implicated via orthology, IEA based on SCN4A (Hsa)
- smyhc1 (slow myosin heavy chain 1): implicated via orthology, IEA based on Mhc (Dme)
- smyhc2 (slow myosin heavy chain 2): implicated via orthology, IEA based on Mhc (Dme)
- smyhc3 (slow myosin heavy chain 3): implicated via orthology, IEA based on Mhc (Dme)
